# large intestinal transit

Organism: Mus musculus
Source: Gene Ontology annotations
Aspect: biological process
Evidence codes: IEA electronic annotation; ISO sequence orthology

Migration of ingested material along the length of the large intestine.

Genes annotated directly (1):
- Htr4 (5 hydroxytryptamine (serotonin) receptor 4): involved in, IEA; ISO

Identifier: GO:0120056
Synonyms: colon transit; colonic transit; large bowel transit; large intestine transit
Parent terms: is a intestinal motility
